# negative regulation of axon regeneration

Organism: Mus musculus
Source: Gene Ontology annotations
Aspect: biological process
Evidence codes: IEA electronic annotation; IMP mutant phenotype; ISO sequence orthology

Any process that stops, prevents, or reduces the frequency, rate or extent of axon regeneration.

Genes annotated directly (14):
- Cers2 (ceramide synthase 2): involved in, ISO; IEA
- Epha4 (Eph receptor A4): involved in, IMP PMID:15537875; ISO; IEA
- Fignl2 (fidgetin-like 2): involved in, IMP PMID:33872220; ISO; IEA
- Inpp5f (inositol polyphosphate-5-phosphatase F): involved in, IMP (occurs in cerebral cortex neuron) PMID:26203138
- Kremen1 (kringle containing transmembrane protein 1): involved in, IMP (occurs in sensory neuron of dorsal root ganglion) PMID:24167472
- Lrig2 (leucine-rich repeats and immunoglobulin-like domains 2): acts upstream of or within, IMP PMID:26651291
- Neo1 (neogenin): acts upstream of or within, IMP PMID:26651291
- Pten (phosphatase and tensin homolog): involved in, IMP (occurs in cerebral cortex neuron) PMID:26203138
- Ptprs (protein tyrosine phosphatase receptor type S): involved in, IMP PMID:19780196; IMP PMID:22406547
- Rgma (repulsive guidance molecule family member A): involved in, ISO; IEA
- Rtn4r (reticulon 4 receptor): involved in, IMP PMID:22406547
- Rtn4rl1 (reticulon 4 receptor-like 1): involved in, IMP PMID:22406547
- Trpv1 (transient receptor potential cation channel, subfamily V, member 1): involved in, ISO
- Xylt1 (xylosyltransferase 1): involved in, ISO

Further genes annotated to more specific terms (4):
Rtn4, Rtca, Tnr, D130043K22Rik

Identifier: GO:0048681
Synonyms: down regulation of axon regeneration; down-regulation of axon regeneration; downregulation of axon regeneration
Parent terms: is a negative regulation of response to external stimulus; is a regulation of axon regeneration; is a negative regulation of neuron projection regeneration; is a negative regulation of response to wounding
Regulates: negatively regulates axon regeneration
Child terms with annotated genes: negative regulation of sprouting of injured axon (3); negative regulation of optical nerve axon regeneration (1)
